OVCAR-8
Homo sapiens, Harmonizome dataset Klijn et al., Nat. Biotechnol., 2015 Cell Line Gene Expression Profiles

Set type: cell line
Association: gene-cell line associations by differential expression of gene across cell lines
Measurement: gene expression by RNA-seq

High expression (1188):
DPH3, ZNF699, HSP90AA4P, TXNDC9, ZNF714, HSP90AB2P, MED17, LOC124685, SPRTN, PWP1, SYNCRIP, SLC35A3, SNAPC1, TTK, CKS2, DIAPH3, FAM241B, PGBD1, PRR11, TAF3, MAEA, BUB1, RPL26L1, PAK1IP1, KPNA3,
CORO1C, C12orf43, CKAP2, NPHP1, H3-5, TMEM185B, RTCA, CKAP2L, RBM22, RBM7, SPDL1, RNF145, PDCL3, DR1, ERBIN, SEPTIN10, LYRM2, CGAS, RHOA, DLGAP5, PPP2CB, SASS6, DEPDC1, MRPS9, ZNF430,
NOC3L, PLCB4, PLK4, ZNF566, CHORDC1, TASOR, PTS, DDX10, CDC27, CRK, BBS7, LOC644936, RABGGTB, ABCA17P, DEK, SLC71A1, ZNF431, HSPA13, NAA15, UBE2V2, OXSR1, ORC3, GTPBP4, CUL5, AZI2,
CEP20, PIH1D2, MFSD8, NSA2, CIP2A, CEP162, SLC25A24, MEIOC, LOC100288181, LRRC39, TRIM59, LOC728752, SPRYD7, PAFAH1B1, GTF2F2, POLR3B, SNX14, PHAX, MBIP, NCAPH, ZW10, CDC14A, GRSF1, CCNB1, CRY1,
SNX16, PICALM, ALKBH8, CLIC4, KIN, SUGT1, RBM18, FBXL3, TRIM23, GTF2IRD1P1, UBXN8, RARS2, FARS2, RPP30, SNX6, LY6K, G3BP1, ATP6V1D, FAM216A, PTPN4, EEF1E1, DDX18, MKRN2, THAP1, DPH5,
TIMM23, PLK2, LOC100268168, RPL7, NBPF14, ZNHIT6, PSMC6, CYB5R4, CAPZA1, ADK, OXTR, TAF2, CCDC82, ABRAXAS2, DBT, EIF5AL1, NUDCD1, ZSCAN12, IPO11, MT-TV, G2E3, RABL3, STIL, SREK1IP1, TENT4B,
RPF1, EEF1A1, LOC643387, GNAI3, PTK2, NOCT, BRMS1L, MOB1B, SMIM13, SAR1A, AFG2A, UBLCP1, CEP135, KIF20B, YWHAEP1, ODF2L, FHL2, CENPE, PM20D2, PCNX4, TTC1, LOC727896, BCAS2, MIER1, CWC27,
GMNN, ABCE1, KNSTRN, TAF13, WARS2, SNX15, SKIC3, RPP40, ZNF519, ANXA2P2, PCGF6, ZNF607, ZNF322, CDC7, DNAJB4, MNAT1, CATSPERZ, SPIN1, RIC8B, ADAMTS6, MTBP, GPR180, TSLIG2, KIAA1143, RABGEF1,
CNEP1R1, CGRRF1, IPO5, DYNC2H1, TRMT13, TTL, CCDC66, REXO2, TIMM22, ANAPC1, SNX7, NUFIP1, CWC15, BSX, FANCM, TTC27, HNRNPA3P1, DBF4, PFDN1, SEH1L, LETM2, NUP153, RANBP2, TMEM67, HSPA4L,
PKN2, SLC30A7, DLAT, CRSP8P, GTPBP8, MRPL22, OGFRL1, CCN1, DNTTIP2, RNGTT, WDR36, KLF6, OTUD4, ANAPC10, CCDC43, ZNF22-AS1, NUP54, ARL13B, PTGES3, TRIM39, CCNH, SGO2, NPM1, TMED5, METTL14,
HSP90AB3P, TMED10P1, ZNF326, CCDC93, ACTR10, CWF19L2, KIF18A, RALB, NEK1, DYNC1LI1, WDR47, ATP5PB, KIFBP, GTF2B, MRPS5, ZNF205-AS1, MTO1, TBC1D31, NOL7, LOC100130331, CCDC112, IDI2, LIG4, PSMD5, EXTL2,
GPR3, LRRC40, NRAS, TPX2, CSPP1, VDAC3, SHCBP1, SMURF2, BCCIP, ZNF644, TEX30, UTP23, KPNA1, CSNK2A3, TUBB6, REV1, SLC16A1-AS1, MTREX, WDR44, CFL2, PALS1, DCLRE1B, EEIG2, ANKRD13A, LYSMD3,
ACTR3, CAP2, FEZ2, LOC400590, AHCTF1, LRIF1, KIAA1191, SELENOF, KNL1, TYW3, FBXL2, KIF4B, CEP78, SMIM8, CCDC138, NAPG, TMEM65, URI1, PPP2CA, ARL17A, CFAP251, AASDHPPT, YWHAE, ZFAND2A, BAG2,
LOC100294341, EIF5B, CSNK1G3, UBA6, TMEM126A, PP2D1, ARHGAP10, RBM17, RAB23, PPIL4, UBE2W, TASOR2, ALG14, ARHGAP11A, MRPL30, SMG8, PPP6C, IFT56, GPR156, GDI2, MPP7, EXOC5, WDR77, EIF2S1, ADARB1,
UAP1, CSDE1, HTATSF1P2, SIKE1, CWF19L1, FKTN, NEDD4, RAD18, STX2, LDHC, CEP89, THSD1, ITGAE, PPP2R5E, NUDT21, SGO1, SDAD1, TENT2, IKBIP, ARMC1, GPALPP1, EXOSC9, VPS26A, C6orf62, KIF11,
BMS1, RPS26, ACSL4, PARP2, PRDM4, AMOTL2, GPN3, DNAJC9, PTGDR2, COPS4, CETN3, KIAA0586, FBXW11, PMCH, EED, DYNC1I2, CSNK1A1, RPSA, MIX23, VPS35, TRIM37, SSR3, GTF2H4, CEP57L1, METTL2A,
NCBP3, DCTN4, OXNAD1, FLNC, NIFK-AS1, RPL23P8, PPP2R3C, HSP90AA1, ZNF2, SLC25A3, UBE2G1, MRPS28, EXOC8, NIP7, EEF1E1-BLOC1S5, WBP4, METTL16, RPSA2, SUCLA2, METTL4, CCNA2, TMPO, ASB14, GFM2, POP4,
HOOK3, LOC649330, EVI5, CEP170, RAB3B, CHRAC1, TTI2, ERCC6L, ANLN, COX7A1, EPC2, SOWAHC, ZCCHC4, HEATR3, HNRNPCL1, RUMY2, MAGOH, RAN, DUSP1, DESI2, VBP1, STAG3, VIRMA, USP25, SLC16A1,
KCND1, LRRC8E, CHCHD1, ESF1, MIR630, NACA4P, VDAC2, HSPH1, THAP6, SPTLC2, GNG10, PPWD1, RSBN1, RPL5, DDIAS, DNAJC18, INPP4B, SNORA23, NCAPG, UBE2J1, PHACTR4, CEP55, RPAP2, CHUK, TMX1,
RBM27, UGCG, ARSK, ASTE1, TATDN1, PRMT5-AS1, CCDC18, GJC1, CDCA2, GMFB, PSMB7, INTS6, KPNA2, DCK, SMAD5, SRP72, UTP20, C2orf69, NGDN, MAPK8, VPS53, USP1, CENPI, CLGN, ZNF578,
TEX56P, RAP1A, KIF15, WNT3, SNRNP27, JMJD1C, EXT1, MED6, LOC730081, LYRM4, DFFA, RAB3GAP1, TMEM263, DDX20, MAK16, TSN, PDCD5, SGMS1, PRMT5, KIF20A, PSMD6, SH3GLB1, FUBP3, MBOAT2, NKIRAS1,
C8orf76, GAPVD1, BTG3, HCFC2, NKAPD1, GNAT2, EXOC2, MZT1, YTHDC2, POC5, TMEM167B, PIK3CB, CERT1, PSMA5, NUS1, LINC01963, PSMD9, EIF4E, DYNC1LI2, POGLUT3, SRFBP1, TOB2P1, WASHC4, HIGD1A, ESD,
ERCC4, TMEM14C, STXBP3, UBQLN1, SRP19, RANBP17, CDYL, FAM76A, DENR, GPX8, GNAL, RARS1, KIF14, POLR3F, ZHX1-C8orf76, SKA2, RASIP1, ZNF22, MAD2L1, MPHOSPH9, NEK4, MED30, GLMN, PPAT, RSPO1,
UBE3D, NIFK, MAN1A2, SUPT4H1, C2orf76, GSPT1, LSM1, SNORD98, UFSP2, NCAPG2, NUBPL, ATAD2, C1orf52, RBMS1, PKD2L2, PSMD12, MRPL13, ATG4C, MRPS22, RPS6KB1, ZNF732, MED7, CCDC181, GAS2L3, TUBB,
INTU, YWHAZ, MED13, RAD21, CTNS, TTLL9, BLTP3B, AGL, TTF1, BTN2A1, C9orf85, PSTK, MSH3, PAIP2, BRIP1, MCUR1, PALS2, SYCE2, TFAM, TTLL11, USP12, RACGAP1, UBE2Q2, PITPNA, ULBP3,
BAG4, NOL11, NTAN1, LRRC37A6P, TMEM126B, SAV1, FERMT2, SEC22C, DHX40, ERCC8, RHOBTB3, TOGARAM1, ARL8B, ELOC, ANAPC7, LSM6, TACC1, POLR3G, THOC3, PWWP2A, NUDT6, CLIC2, ZYG11B, PALM2AKAP2, KIF17,
TMEM245, CSNK2A2, WDR48, MATN2, HMMR, SBDSP1, NMT1, MIR4426, MORN2, PRIM2, UTP15, OBI1, NBPF8, TRNT1, MIR4737, GINS3, PGGT1B, SGTB, SCLT1, MIR9-3HG, TMEM182, BDNF, RIOK1, FAM91A1, CHD1,
TWSG1, CCDC90B, NUP35, OSBPL11, TM2D2, YIPF6, COA7, EPB41L5, ANKFY1, ZNF271P, SDHD, ZBTB2, LARP4B, SSX2IP, TAF9, CNN3, NUP93, ZNF300, PURA, MICU1, CAMK2G, ZNF571-AS1, SYDE2, LRIG2, ARHGEF10,
UBC, ST7L, SAP130, STPG1, DNAJC25-GNG10, POLK, MRE11, PSME3, GLOD4, SNX2, HEATR6, SCYL2, PPP1CC, ZNF621, NAA35, ZNG1E, ZBTB9, RALBP1, ORC4, ACTN1, RAP1B, ZNF114, DCUN1D5, NUDT15, ETF1,
MIR3654, ANKRD13C, ARL6IP1, MEI1, CRBN, DRAM1, SERHL, SMAP1, YAP1, ZSCAN26, DMAC2L, CANX, PLAC8, APPBP2, PAQR3, ANKRD6, QNG1, SNRPC, ALG11, TAF1B, DDX1, LOC341056, GPATCH1, BDNF-AS, TBC1D12,
SNORA40, SLC36A4, PA2G4, NSMCE2, PTTG1, ATG12, MAPK9, POLR1F, RAP1GAP2, CCDC80, SLMAP, ZNF37A, MAP4K5, TRIM33, TOMM20L, AP3M1, ZNF675, RPP14, UQCRBP1, ITGB3BP, PRKAG2, RBSN, SNORD21, PSRC1, MIGA1,
SNX24, MYBL1, MAGI3, CNOT6, AURKA, NCOA4, LRRFIP2, VPS29, DYDC2, PRMT9, ZNF23, THAP9-AS1, GINS4, SCOC, SMNDC1, ATXN2, SLF2, DNAJC13, ABCA11P, ZC2HC1A, QTRT2, HAUS2, CENPA, MSANTD4, EZR,
FAF2, PDCL, RPS10, SNRNP48, CDV3, PPP2R2D, TTBK2, RNF11, ZSCAN9, DNAJB7, POLR2K, SENP6, KATNAL1, M1AP, E2F3, RDX, CASP8AP2, SMC5, RIOK2, KGD4, POC1A, RAD51C, CDADC1, KIFC1, ZNF702P,
STIP1, RANBP9, GOLGA7, UBE2B, ZFAT-AS1, VPS36, METTL6, MTFR1, LRGUK, LARP4, MTF2, ARL6, FAM114A2, NAA25, RHEB, NETO2, ZNF252P, SSR1, PRPF4, SMC3, F3, MRPL39, STRN3, HIGD1B, ECI2,
MRM3, VCL, ZNF7, ASAP1, LOC100506083, GTF2H2C_2, LOC654342, MIR1244-2, TRMT10A, CNTF, TLK2, RWDD3, CCDC148, CCNT2-AS1, ZHX1, RPL15, MIS18BP1, NACA2, KIF23, GRPEL2, CNIH1, CAND2, SLC30A6, SMC1B, NDUFAF2,
TMED6, DDX21, KIF5B, MED4, TTC33, DNAJB6, SLC38A9, TWF1, MRS2, LARP7, GTF2H2, UBXN4, FGF2, RND2, ZNF148, KIF2A, SBDS, LIN9, TEX2, RPS10-NUDT3, LOC100505991, NUP37, UCHL3, COQ7, PTPN11,
LRRC42, YWHAH, PARPBP, CDKAL1, MANEA, ANKRD27, TERF1, TM9SF3, RGS12, RPL19P12, ACTR1A, SEC24C, IMPA1, FAM204A, LRRC37A2, MAP3K2, SLC7A6OS, TRAPPC13, AMMECR1L, CDC40, MINDY3, KTN1, EIF3IP1, PRXL2C, KCTD6,
ECT2L, TFB2M, RBMXL1, ABCD3, QRSL1, MIR3917, GPRASP2, RAD9B, SNX4, LY6G5C, NDC1, INPP5A, PTBP2, PBX3, FNDC3A, LOC100128979, TIMM9, TAF1A, RRP15, LRRC37BP1, ZNF26, MITD1, REEP3, PPP4R1, CYRIB,
EEF1AKMT2, WDR89, NT5E, LUC7L, SERINC1, RUNDC3B, C8orf33, RLIG1, ZMYND11, LYAR, BORA, GIN1, PDHB, OGFOD1, USP32, PHF20L1, SPIRE1, B3GAT2, BNIP1, PPP1R8, YTHDF3, ZFAND1, IWS1, POLR1B, TMEM123,
SARNP, MED19, CDK1, CDH4, HIF1A-AS2, PHIP, NAA30, LINC02901, RPA1, HNRNPA1L2, LLPH, AIDA, SS18L2, DDX31, ORC2, KIF3A, TAF1D, SPC25, ZZZ3, VAMP7, ISCA1, RFTN1, MTRNR2L1, COPS5, CDC25C,
UTP14C, ZC3HC1, TMEM184C, RB1CC1, POLR2B, MED27, FNTA, GAR1, TGFBI, ASPM, RAD21-AS1, STAG1, SMARCA5, HSPA8, GBE1, MIR3655, CTTNBP2NL, CZIB, DERL1, CDK2, WAPL, LZTFL1, CHCHD3, EFCAB7, PRPF8,
SYNGR3, NPAT, CDC50A, EID3, CDK7, SCN8A, HSPB6, HSF2BP, ZNF670, NLN, NME6, YIPF4, LOC100287944, LSMEM2, PABPC3, ZCCHC10, TRIO, GNL3, GTF2H3, SAP30BP, CNOT7, BCL10, ANKRD26, CFAP20, PRKAR2A,
HLA-L, SEC22A, POGLUT1, REEP1, NUDC, RPL6, AFF4, RPL21, SFMBT1, NOTCH2, STXBP4, CDKN3, CASP4, HIKESHI, CEPT1, ZCCHC9, TMEM14B, PYGL, FAR1, RPL23AP7, RFLNB, RAB14, ABITRAM, RAB5A, LRTM3,
POP1, APPL1, RRP7A, HDIP1, SECISBP2, RNFT1, HSPA1A, PRC1-AS1, RAD17, SLC25A32, ELMOD2, NUAK1, SPCS3, TNPO1, CCDC59, RFC5, CEP290, POLR1HASP, THG1L, PPP1R11, ADCY5, ZNF143, RHEBL1, TDP2, CSTF2T,
KPNB1, MIMS1, SPAG17, TNXB, PROSER2, SNORA62, MX2, PRKDC, SLU7, LIMS2, C3orf38, TPRKB, LMAN2L, ARMCX5-GPRASP2, SCARNA9, MRPS18B, NR2F2, KBTBD3, TNFRSF6B, ELP1, FBXO5, ABHD13, RAP2A, BDP1, PSMG2,
PPP1R12A, ACBD7, MT1E, ZCCHC8, HYLS1, NRIP1, CBFB, CEP192, GDAP2, TEAD4, NELFE, KLC3, FRMD6, CLEC16A, CEP76, LSM3, LOC731605, FSD1L, ITGB1BP1, COQ2, FCHO2, PIBF1, CRLF3, LCORL, TTC4,
STOM, LOC100506071, NOAZFP, ABT1, KCTD9, SLC35A1, DARS2, MYL6, AKIRIN2, LOC644762, TSPOAP1-AS1, AFAP1L1, SEC22B, RALA, PGM3, BTBD8, RNF32-DT, CNOT8, RAD51AP1, DNAAF4, SAMD8, GCLM, ANKRD36B, FZD2, MTX3,
CEP70, ZNF404, RNF5P1, LYRM7, ZRANB2, CDCA3, DTNBP1, DHRS4-AS1, ARHGEF28, HMGN4, DEPDC1B, UPF3A, KHDC1

Low expression (415):
ZNF343, SYCE1L, FAM186B, LOC100506023, LRP5L, CASTOR1, NBR2, RUSF1, MIR25, NENF, SLC5A2, ARF5, TMEM80, TMPRSS9, JMJD7-PLA2G4B, GOLIM4, AGA, UPK3BL1, RPL28, ARHGAP30, SND1, VMAC, PGAP2, GCC1, C15orf62,
NEIL3, SC5D, POLR2J2, LPCAT1, LOC100506472, LOC441242, RAB4B, KMT5C, MIA-RAB4B, FBXL9P, SNORA5C, ZNF687, PLA2G4B, LOC100131655, MRI1, KMT2E-AS1, ZNF524, LOC643072, METTL21A, TMEM129, LOC100289098, LOC100289495, SNORA48, TMEM101, GNG3,
RNF208, UFSP1, SEPTIN1, LINC01004, SNORD35A, EOLA1-DT, OXLD1, LOC100507670, SLC38A10, TEF, LOC100630923, LOC100506235, ZBTB11-AS1, EFCAB5, LOC100131564, PPIL6, WDR59, INAFM1, TMEM187, C2orf68, APH1A, SRP14-DT, SAP25, TRMT2A, DCDC2B,
ZDHHC24, PTPRCAP, ITGB7, LOC100288778, PRKRIP1, PMS2P9, KDM6B, COQ8B, TKFC, LOC692247, HEXD, SLC34A3, IRF3, METTL27, TBC1D17, DUSP28, PRDM10-DT, LOC100507283, LOC653160, NIT2, NEIL1, JMJD7, LOC100131691, SLC25A45, GPR146,
TRAFD1, CHAD, LOC100505771, MUSTN1, IDH1, CCDC57, SH2B2, NSUN5P1, ZNF513, FAM229A, MIR4775, ATRAID, YJEFN3, NPIPA5, MAZ, EXOC3L1, TNK2-AS1, ARMC10, FLVCR1-DT, PCAT6, PPIEL, SDCBP2-AS1, LOC100506379, LOC100507131, CSNK1D,
DNAJC4, BTBD2, MLYCD, MAPKAPK2, DNPEP, MUC6, TOLLIP-DT, PFKL, REX1BD, LOC399900, POLR2J3, THAP5, GDPD3, B2M, STPG3-AS1, RAD51-AS1, TREX2, FTO-IT1, POLR2J, EIF2D, MIR210HG, PARD6G-AS1, OCLM, ATP13A1, IL17D,
INO80B-WBP1, DENND4B, LSM4, AKR7L, FLJ38717, CPT1B, FIZ1, MIR4315-2, IGFALS, ZNF385C, LIPT2, SNORA56, MBLAC1, BSCL2, NIT1, DVL3, PLXDC1, BMF, MRM1, ZNF688, FLAD1, PPP4C, IRF2BPL, H2BC15, CYBC1,
NUDT18, LOC401320, RIBC1, BMP8A, TSSK6, EEF2K, STX17, ASB16, ZNRF2P1, CBLB, PIGX, ZBTB7B, LOC644794, JTB, UNC79, MIR93, MON1B, FNDC5, PCSK4, ZNF446, STX18-AS1, SLC35B2, DOT1L, KLHDC3, DCST2,
PHKG1, LOC100133039, LOC100506276, FBXL8, YIPF3, GIT1, USF1, H3C4, RUNDC3A, KDM5C, MLLT6, IL23A, PI4KB, ATMIN, TLE3, THAP7, LOC100128077, CCM2, RNF224, METTL25B, LOC100289561, ALKBH6, ANKMY1, MAN2A2, LMNTD2,
CHKB-CPT1B, NR4A2, TBC1D3, SMG7, NKIRAS2, ALKBH4, CCDC17, COPE, ANAPC11, DPY19L2P3, SCAND1, NF2, RCC2, BBC3, SIRT7, MOGS, PCYT2, IRF2BP1, PSPH, LOC100652972, TEX22, NAGLU, ADAT1, SCART1, CPT1A,
TBC1D8, WBP1, UBB, SETDB1, ECE2, DDX11-AS1, HOXA-AS3, ID2, NDUFB11, PCOTH, ZNF395, USF2, TIRAP, GGA2, MZF1, CKMT2, INO80E, MARCHF9, PGAP3, RBCK1, SDF4, KATNAL2, CIRBP-AS1, FBXW9, PEDS1,
MGC15705, CLUL1, SLC35E2A, MAPK8IP2, COQ4, BBS5, C1orf74, ZNF436-AS1, FBXL15, HDAC10, MDH2, TNRC18, TMEM198, TUT1, UNC5CL, PGAM2, COX6B1, WIZ, TOR3A, CHERP, ASB16-AS1, SSR4, TSHZ1, SNHG11, BET1L,
LAGE3P1, DYNLT4, MIDN, LOC100506518, NAGPA-AS1, ALG3, LIN7B, MRPL53, GGA1, HDAC4, DDIT4, NSMAF, IGFLR1, OGFOD2, ITPKC, DICER1-AS1, GDF9, ZNF484, LIME1, TRAPPC6A, GPI, USP20, FAM3A, SYP, LINC01023,
MIR647, ZNF213, SRPK2, C8G, DHX58, BAZ2B, LURAP1L, PIGS, FAAP100, ZBED5-AS1, ECH1, GPX4, ZNF408, MPZL3, SNORC, TMEM259, CCNYL1, CHRNE, CRY2, PAXIP1-DT, DBP, NDUFA13, B4GALT7, MCRIP2, PYGO2,
KLHL22, MIR658, GLTPD2, ZNF653, PRR12, RPS6KA2, PODNL1, FAM3C, SPDYE1, THAP7-AS1, PAGR1, CDPF1, MIR570HG, FBXO46, DCAF8, MIAT, ZBTB45, ZNF865, CLASRP, PTGR2, LIMK1, INO80D, NAXE, TMEM160, NR1D1,
MIR4517, CFAP410, SLC7A5P2, STYXL1, MIR4687, MCEE, LINC01089, RERE, LOC100505716, H2AC20, MNT, LOC100506459, CREBBP, SNORA84, LOC441124, ADAR, MIR4263, CNPY3, CIMAP1B, SGPP2, TERF2IP, ANKRD13B, FKBP8, PKD1L2, ZNF646,
KAZALD1, NADK, TCEANC, DEPDC4, ACAP1, LSMEM1, NACC1, CCDC97, MKNK2, COMTD1, SLC35H1, SLC27A3, RNF113A, AKR7A2, SLC25A25-AS1
